Disease: membranoproliferative glomerulonephritis
Species: Saccharomyces cerevisiae S288C
Database: Alliance of Genome Resources disease annotations
Description: Chronic glomerulonephritis characterized histologically by proliferation of MESANGIAL CELLS, increase in the MESANGIAL EXTRACELLULAR MATRIX, and a thickening of the glomerular capillary walls. This may appear as a primary disorder or secondary to other diseases including infections and autoimmune disease SYSTEMIC LUPUS ERYTHEMATOSUS. Various subtypes are classified by their abnormal ultrastructures and immune deposits. Hypocomplementemia is a characteristic feature of all types of MPGN.
Identifier: DOID:2920
Synonyms: chronic glomerulonephritis, lobular; Dense Deposit Disease; Hypocomplementemic Glomerulonephritis; lobular glomerulonephritis; Membranoproliferative Glomerulonephritis, Type I; Mesangiocapillary Glomerulonephritis
Parent terms: is a immune system disease; is a Chronic Mesangial Proliferative Glomerulonephritis
Evidence codes: IEA electronic annotation

Associated genes (1):
- CDC28 (cyclin-dependent serine/threonine-protein kinase CDC28): implicated via orthology, IEA based on Cdk2 (Rno)
